SJ000113972
Homo sapiens, DGIdb

Targets (8):
- ALDH1A1 (aldehyde dehydrogenase 1 family member A1): DTC
- CASP6 (caspase 6): DTC
- EHMT2 (euchromatic histone lysine methyltransferase 2): DTC
- HSP90AA1 (heat shock protein 90 alpha family class A member 1): DTC
- HTT (huntingtin): DTC
- KDM4A (lysine demethylase 4A): DTC
- MAPT (microtubule associated protein tau): DTC
- POLB (DNA polymerase beta): DTC
